# Lymphoma_Germinal07_77genes

Organism: Homo sapiens
Source: GeneSigDB
Tissue: Lymphoma
Study organism: Human
Platform: Custom cDNA Array
Source paper: PMID 19455257, TableS81

Table S8. Cell cycle gene set that best distinguishes ABC and GCB subgroup.  The genes are annotated by their spot ID  ensembl gene-ID and their gene name. Additionally the cell cycle states are given. The latter parameter shows a strong signal in the early and late cell cycle states compared with all available cell cycle states in the data set.

Genes (44):
- AHI1 (Abelson helper integration site 1)
- ANK3 (ankyrin 3)
- ARGLU1 (arginine and glutamate rich 1)
- BRWD1 (bromodomain and WD repeat domain containing 1)
- BTNL9 (butyrophilin like 9)
- CCDC14 (coiled-coil domain containing 14)
- CCNG2 (cyclin G2)
- CDK7 (cyclin dependent kinase 7)
- CDKN1A (cyclin dependent kinase inhibitor 1A)
- CDKN2C (cyclin dependent kinase inhibitor 2C)
- CDKN3 (cyclin dependent kinase inhibitor 3)
- CIITA (class II major histocompatibility complex transactivator)
- CXCL1 (C-X-C motif chemokine ligand 1)
- CYP1B1 (cytochrome P450 family 1 subfamily B member 1)
- DMTF1 (cyclin D binding myb like transcription factor 1)
- DNAJB9 (DnaJ heat shock protein family (Hsp40) member B9)
- EBF1 (EBF transcription factor 1)
- ELOA (elongin A)
- ETV5 (ETS variant transcription factor 5)
- FAM107B (family with sequence similarity 107 member B)
- GAS1 (growth arrest specific 1)
- H1-2 (H1.2 linker histone, cluster member)
- HIF1A (hypoxia inducible factor 1 subunit alpha)
- HS2ST1 (heparan sulfate 2-O-sulfotransferase 1)
- HSPA8 (heat shock protein family A (Hsp70) member 8)
- IER5 (immediate early response 5)
- IL6 (interleukin 6)
- IRF2 (interferon regulatory factor 2)
- KLF13 (KLF transcription factor 13)
- MAF (MAF bZIP transcription factor)
- MANF (mesencephalic astrocyte derived neurotrophic factor)
- MAP2K6 (mitogen-activated protein kinase kinase 6)
- MMP11 (matrix metallopeptidase 11)
- MZF1 (myeloid zinc finger 1)
- NEK2 (NIMA related kinase 2)
- PLK2 (polo like kinase 2)
- RFC4 (replication factor C subunit 4)
- SGK1 (serum/glucocorticoid regulated kinase 1)
- STAT5B (signal transducer and activator of transcription 5B)
- STK17A (serine/threonine kinase 17a)
- STK17B (serine/threonine kinase 17b)
- TSC22D1 (TSC22 domain family member 1)
- TTC17 (tetratricopeptide repeat domain 17)
- UBR7 (ubiquitin protein ligase E3 component n-recognin 7)
